alkylglycerone-phosphate synthase activity
Xenopus tropicalis, Gene Ontology annotations

Catalysis of the reaction: 1-acyl-glycerone 3-phosphate + a long-chain alcohol = 1-alkyl-glycerone 3-phosphate + a long-chain acid anion.

Identifier: GO:0008609
Parent terms: is a transferase activity, transferring alkyl or aryl (other than methyl) groups
Aspect: molecular function
Evidence codes: IBA biological aspect of ancestor; IEA electronic annotation

Genes annotated directly (1):
- agps (alkylglycerone phosphate synthase): enables, IEA; IBA
